# nucleotide kinase activity

Organism: Homo sapiens
Source: Harmonizome dataset GO Molecular Function Annotations
Set type: molecular function
Association: gene-molecular function associations from curated gene annotations
Measurement: association by literature curation

Catalysis of the reaction: ATP + nucleoside monophosphate = ADP + nucleoside diphosphate. (Gene Ontology, GO_0019201)

Genes (23):
AK6, AK1, DTYMK, CASK, MAGI3, DLG4, TJP2, AK8, MPP3, MPP1, DLG1, MPP2, AK5, DLG2, CMPK1, CMPK2, GUK1, PNKP, DLG3, AK2, CARD11, AK7, AK3

Link: http://amigo.geneontology.org/amigo/term/GO:0019201
